microRNA set: KLF5
Species: Homo sapiens
Database: miEAA, miRTarBase mature

microRNAs (10):
hsa-miR-128-3p, hsa-miR-141-3p, hsa-miR-143-3p, hsa-miR-145-5p, hsa-miR-153-3p, hsa-miR-21-5p, hsa-miR-4480, hsa-miR-4668-3p, hsa-miR-489-3p, hsa-miR-9-5p
